# fatty acid elongation, monounsaturated fatty acid

Organism: Macaca mulatta
Source: Gene Ontology annotations
Aspect: biological process
Evidence codes: IBA biological aspect of ancestor; IEA electronic annotation

Elongation of a fatty acid chain into which one C-C double bond has been introduced.

Genes annotated directly (8):
- ELOVL6 (ELOVL fatty acid elongase 6): involved in, IBA; IEA
- ELOVL3 (ELOVL fatty acid elongase 3): involved in, IBA; IEA
- ELOVL5 (ELOVL fatty acid elongase 5): involved in, IEA; IBA
- ELOVL1 (ELOVL fatty acid elongase 1): involved in, IEA
- ELOVL4 (ELOVL fatty acid elongase 4): involved in, IBA
- ELOVL2 (ELOVL fatty acid elongase 2): involved in, IBA
- ELOVL7 (ELOVL fatty acid elongase 7): involved in, IBA; IEA
- MED8 (mediator complex subunit 8): involved in, IEA

Identifier: GO:0034625
Parent terms: is a fatty acid elongation, unsaturated fatty acid
